Organism: Homo sapiens
Source: Harmonizome dataset DEPOD Substrates of Phosphatases
Set type: phosphatase
Association: substrate-phosphatase associations from curation of literature and protein informatics databases
Measurement: association by data aggregation

Genes (3):
- EPHA4 (EPH receptor A4)
- EPHB2 (EPH receptor B2)
- NTRK3 (neurotrophic receptor tyrosine kinase 3)

Gene set: PTPRO
protein tyrosine phosphatase, receptor type, O. This gene encodes a member of the R3 subtype family of receptor-type protein tyrosine phosphatases. These proteins are localized to the apical surface of polarized cells and may have tissue-specific functions through activation of Src family kinases. This gene contains two distinct promoters, and alternatively spliced transcript variants encoding multiple isoforms have been observed. The encoded proteins may have multiple isoform-specific and tissue-specific functions, including the regulation of osteoclast production and activity, inhibition of cell proliferation and facilitation of apoptosis. This gene is a candidate tumor suppressor, and decreased expression of this gene has been observed in several types of cancer. [provided by RefSeq, May 2011] (NCBI Entrez Gene Database, 5800)
Link: http://www.koehn.embl.de/depod/showp.php?gene=PTPRO
